Disease: Auriculocondylar Syndrome
Species: Rattus norvegicus
Database: Rat Genome Database disease ontology annotations
Identifier: DOID:9000208
Synonyms: auriculo-condylar syndrome; ears prominent and constricted; Question mark ear; Question Mark Ears Syndrome; Question-Mark Ear Syndrome
Parent terms: is a syndrome; is a auditory system disease
Child terms with annotated genes: Auriculocondylar Syndrome 1 (2); Auriculocondylar Syndrome 3 (1); Auriculocondylar Syndrome 2 (1); Auriculocondylar Syndrome 4 (1)
Evidence codes: ISO sequence orthology

Genes annotated directly (3):
- Edn1 (endothelin 1): ISO from CTD
- Gnai3 (G protein subunit alpha i3): ISO from CTD
- Plcb4 (phospholipase C, beta 4): ISO from CTD; ISO from ClinVar PMID:18314001

Further genes annotated to more specific terms (1):
Hdac9
